GO term: glandular epithelial cell maturation
Species: Mus musculus
Database: Gene Ontology annotations
Description: The developmental process, independent of morphogenetic (shape) change, that is required for a glandular epithelial cell to attain its fully functional state. A glandular epithelial cell is a columnar/cuboidal epithelial cell is a cell found in a two dimensional sheet with a free surface exposed to the lumen of a gland.
Identifier: GO:0002071
Parent terms: is a columnar/cuboidal epithelial cell maturation; part of glandular epithelial cell development
Aspect: biological process
Evidence codes: IMP mutant phenotype

Genes annotated directly (1):
- Gpat4 (glycerol-3-phosphate acyltransferase 4): acts upstream of or within, IMP (occurs in mammary gland epithelium; results in maturation of glandular secretory epithelial cell) PMID:16449762
